Organism: Homo sapiens
Source: miEAA, GO Annotations indirect mature (part 2 of 2)

microRNAs, continued:
hsa-miR-4723-5p, hsa-miR-4724-3p, hsa-miR-4724-5p, hsa-miR-4725-3p, hsa-miR-4725-5p, hsa-miR-4726-3p, hsa-miR-4726-5p, hsa-miR-4727-3p, hsa-miR-4728-5p, hsa-miR-4731-3p, hsa-miR-4731-5p, hsa-miR-4732-3p, hsa-miR-4732-5p, hsa-miR-4733-3p, hsa-miR-4733-5p, hsa-miR-4734, hsa-miR-4735-3p, hsa-miR-4735-5p, hsa-miR-4736, hsa-miR-4738-3p, hsa-miR-4738-5p, hsa-miR-4739, hsa-miR-4740-3p, hsa-miR-4741, hsa-miR-4742-5p,
hsa-miR-4743-3p, hsa-miR-4743-5p, hsa-miR-4744, hsa-miR-4745-3p, hsa-miR-4745-5p, hsa-miR-4746-3p, hsa-miR-4747-3p, hsa-miR-4747-5p, hsa-miR-4748, hsa-miR-4749-3p, hsa-miR-4749-5p, hsa-miR-4752, hsa-miR-4753-3p, hsa-miR-4753-5p, hsa-miR-4755-3p, hsa-miR-4755-5p, hsa-miR-4756-3p, hsa-miR-4756-5p, hsa-miR-4757-5p, hsa-miR-4758-3p, hsa-miR-4758-5p, hsa-miR-4760-3p, hsa-miR-4761-3p, hsa-miR-4761-5p, hsa-miR-4762-3p,
hsa-miR-4762-5p, hsa-miR-4763-3p, hsa-miR-4764-5p, hsa-miR-4766-5p, hsa-miR-4767, hsa-miR-4768-3p, hsa-miR-4768-5p, hsa-miR-4769-5p, hsa-miR-4770, hsa-miR-4772-3p, hsa-miR-4773, hsa-miR-4774-3p, hsa-miR-4774-5p, hsa-miR-4775, hsa-miR-4776-3p, hsa-miR-4777-3p, hsa-miR-4778-3p, hsa-miR-4778-5p, hsa-miR-4779, hsa-miR-4780, hsa-miR-4781-3p, hsa-miR-4781-5p, hsa-miR-4782-3p, hsa-miR-4782-5p, hsa-miR-4783-3p,
hsa-miR-4784, hsa-miR-4785, hsa-miR-4786-3p, hsa-miR-4786-5p, hsa-miR-4787-5p, hsa-miR-4789-3p, hsa-miR-4789-5p, hsa-miR-4791, hsa-miR-4793-3p, hsa-miR-4793-5p, hsa-miR-4795-3p, hsa-miR-4795-5p, hsa-miR-4796-3p, hsa-miR-4796-5p, hsa-miR-4797-3p, hsa-miR-4797-5p, hsa-miR-4799-3p, hsa-miR-4799-5p, hsa-miR-4800-5p, hsa-miR-4801, hsa-miR-4802-3p, hsa-miR-4802-5p, hsa-miR-4803, hsa-miR-4804-3p, hsa-miR-483-3p,
hsa-miR-483-5p, hsa-miR-484, hsa-miR-485-3p, hsa-miR-485-5p, hsa-miR-486-3p, hsa-miR-486-5p, hsa-miR-487a-3p, hsa-miR-487a-5p, hsa-miR-487b-3p, hsa-miR-487b-5p, hsa-miR-488-3p, hsa-miR-488-5p, hsa-miR-489-3p, hsa-miR-490-3p, hsa-miR-491-3p, hsa-miR-491-5p, hsa-miR-492, hsa-miR-493-3p, hsa-miR-493-5p, hsa-miR-494-3p, hsa-miR-495-3p, hsa-miR-495-5p, hsa-miR-496, hsa-miR-497-3p, hsa-miR-497-5p,
hsa-miR-498-5p, hsa-miR-4999-3p, hsa-miR-4999-5p, hsa-miR-499b-5p, hsa-miR-5000-3p, hsa-miR-5000-5p, hsa-miR-5001-3p, hsa-miR-5001-5p, hsa-miR-5002-5p, hsa-miR-5003-3p, hsa-miR-5003-5p, hsa-miR-5004-3p, hsa-miR-5004-5p, hsa-miR-5006-3p, hsa-miR-5007-5p, hsa-miR-5008-3p, hsa-miR-5008-5p, hsa-miR-5009-3p, hsa-miR-5009-5p, hsa-miR-500a-3p, hsa-miR-500a-5p, hsa-miR-500b-3p, hsa-miR-501-3p, hsa-miR-501-5p, hsa-miR-5010-3p,
hsa-miR-5010-5p, hsa-miR-5011-5p, hsa-miR-502-3p, hsa-miR-502-5p, hsa-miR-503-3p, hsa-miR-503-5p, hsa-miR-504-3p, hsa-miR-504-5p, hsa-miR-5047, hsa-miR-505-3p, hsa-miR-505-5p, hsa-miR-506-3p, hsa-miR-506-5p, hsa-miR-507, hsa-miR-508-3p, hsa-miR-508-5p, hsa-miR-5087, hsa-miR-5088-3p, hsa-miR-5089-3p, hsa-miR-5089-5p, hsa-miR-509-3-5p, hsa-miR-509-3p, hsa-miR-509-5p, hsa-miR-5090, hsa-miR-5093,
hsa-miR-5094, hsa-miR-510-3p, hsa-miR-510-5p, hsa-miR-5100, hsa-miR-511-3p, hsa-miR-511-5p, hsa-miR-512-3p, hsa-miR-512-5p, hsa-miR-513a-3p, hsa-miR-513a-5p, hsa-miR-513b-3p, hsa-miR-513b-5p, hsa-miR-513c-3p, hsa-miR-513c-5p, hsa-miR-514a-3p, hsa-miR-514a-5p, hsa-miR-514b-3p, hsa-miR-514b-5p, hsa-miR-515-3p, hsa-miR-515-5p, hsa-miR-516a-3p, hsa-miR-516a-5p, hsa-miR-516b-3p, hsa-miR-516b-5p, hsa-miR-5186,
hsa-miR-5187-3p, hsa-miR-5189-3p, hsa-miR-5189-5p, hsa-miR-518a-5p, hsa-miR-518c-5p, hsa-miR-518d-5p, hsa-miR-518e-5p, hsa-miR-518f-5p, hsa-miR-5190, hsa-miR-5191, hsa-miR-5192, hsa-miR-5193, hsa-miR-5194, hsa-miR-5195-3p, hsa-miR-5195-5p, hsa-miR-5196-3p, hsa-miR-5196-5p, hsa-miR-5197-3p, hsa-miR-5197-5p, hsa-miR-519a-3p, hsa-miR-519a-5p, hsa-miR-519b-3p, hsa-miR-519b-5p, hsa-miR-519c-3p, hsa-miR-519c-5p,
hsa-miR-519d-3p, hsa-miR-519d-5p, hsa-miR-519e-3p, hsa-miR-519e-5p, hsa-miR-520a-3p, hsa-miR-520a-5p, hsa-miR-520b-3p, hsa-miR-520c-3p, hsa-miR-520c-5p, hsa-miR-520d-3p, hsa-miR-520d-5p, hsa-miR-520e-3p, hsa-miR-520f-3p, hsa-miR-520f-5p, hsa-miR-520g-3p, hsa-miR-520g-5p, hsa-miR-520h, hsa-miR-521, hsa-miR-522-3p, hsa-miR-522-5p, hsa-miR-523-5p, hsa-miR-524-5p, hsa-miR-525-3p, hsa-miR-525-5p, hsa-miR-526a-5p,
hsa-miR-526b-3p, hsa-miR-526b-5p, hsa-miR-527, hsa-miR-532-3p, hsa-miR-532-5p, hsa-miR-539-3p, hsa-miR-539-5p, hsa-miR-541-3p, hsa-miR-541-5p, hsa-miR-542-3p, hsa-miR-542-5p, hsa-miR-543, hsa-miR-544a, hsa-miR-544b, hsa-miR-545-3p, hsa-miR-545-5p, hsa-miR-548a-3p, hsa-miR-548a-5p, hsa-miR-548aa, hsa-miR-548ab, hsa-miR-548ac, hsa-miR-548ad-3p, hsa-miR-548ad-5p, hsa-miR-548ae-3p, hsa-miR-548ae-5p,
hsa-miR-548ah-3p, hsa-miR-548ah-5p, hsa-miR-548aj-3p, hsa-miR-548aj-5p, hsa-miR-548ak, hsa-miR-548al, hsa-miR-548am-3p, hsa-miR-548am-5p, hsa-miR-548an, hsa-miR-548ao-5p, hsa-miR-548ap-3p, hsa-miR-548ap-5p, hsa-miR-548aq-3p, hsa-miR-548aq-5p, hsa-miR-548ar-3p, hsa-miR-548ar-5p, hsa-miR-548as-3p, hsa-miR-548as-5p, hsa-miR-548at-3p, hsa-miR-548at-5p, hsa-miR-548au-3p, hsa-miR-548au-5p, hsa-miR-548av-3p, hsa-miR-548av-5p, hsa-miR-548aw,
hsa-miR-548ax, hsa-miR-548ay-3p, hsa-miR-548ay-5p, hsa-miR-548az-3p, hsa-miR-548az-5p, hsa-miR-548b-3p, hsa-miR-548b-5p, hsa-miR-548bb-3p, hsa-miR-548bb-5p, hsa-miR-548c-3p, hsa-miR-548c-5p, hsa-miR-548d-3p, hsa-miR-548d-5p, hsa-miR-548e-3p, hsa-miR-548e-5p, hsa-miR-548f-3p, hsa-miR-548f-5p, hsa-miR-548g-3p, hsa-miR-548g-5p, hsa-miR-548h-3p, hsa-miR-548h-5p, hsa-miR-548i, hsa-miR-548j-3p, hsa-miR-548j-5p, hsa-miR-548k,
hsa-miR-548l, hsa-miR-548m, hsa-miR-548n, hsa-miR-548o-3p, hsa-miR-548o-5p, hsa-miR-548p, hsa-miR-548s, hsa-miR-548t-3p, hsa-miR-548t-5p, hsa-miR-548u, hsa-miR-548v, hsa-miR-548w, hsa-miR-548x-3p, hsa-miR-548x-5p, hsa-miR-548y, hsa-miR-548z, hsa-miR-549a-3p, hsa-miR-550a-3-5p, hsa-miR-550a-3p, hsa-miR-550a-5p, hsa-miR-550b-2-5p, hsa-miR-550b-3p, hsa-miR-551b-5p, hsa-miR-552-3p, hsa-miR-552-5p,
hsa-miR-555, hsa-miR-556-3p, hsa-miR-556-5p, hsa-miR-557, hsa-miR-5571-3p, hsa-miR-5571-5p, hsa-miR-5572, hsa-miR-5579-3p, hsa-miR-5579-5p, hsa-miR-558, hsa-miR-5580-3p, hsa-miR-5580-5p, hsa-miR-5581-3p, hsa-miR-5581-5p, hsa-miR-5582-3p, hsa-miR-5582-5p, hsa-miR-5583-3p, hsa-miR-5583-5p, hsa-miR-5584-3p, hsa-miR-5584-5p, hsa-miR-5585-3p, hsa-miR-5585-5p, hsa-miR-5586-3p, hsa-miR-5586-5p, hsa-miR-5587-5p,
hsa-miR-5588-3p, hsa-miR-5588-5p, hsa-miR-5589-3p, hsa-miR-5589-5p, hsa-miR-559, hsa-miR-5590-3p, hsa-miR-5590-5p, hsa-miR-5591-3p, hsa-miR-5591-5p, hsa-miR-561-3p, hsa-miR-561-5p, hsa-miR-562, hsa-miR-563, hsa-miR-564, hsa-miR-567, hsa-miR-568, hsa-miR-5680, hsa-miR-5681a, hsa-miR-5681b, hsa-miR-5682, hsa-miR-5683, hsa-miR-5685, hsa-miR-5687, hsa-miR-5688, hsa-miR-5689,
hsa-miR-5690, hsa-miR-5691, hsa-miR-5692a, hsa-miR-5692b, hsa-miR-5692c, hsa-miR-5693, hsa-miR-5694, hsa-miR-5695, hsa-miR-5696, hsa-miR-5697, hsa-miR-5698, hsa-miR-5699-3p, hsa-miR-5699-5p, hsa-miR-570-3p, hsa-miR-5700, hsa-miR-5701, hsa-miR-5703, hsa-miR-5704, hsa-miR-5706, hsa-miR-5707, hsa-miR-5708, hsa-miR-571, hsa-miR-573, hsa-miR-574-5p, hsa-miR-575,
hsa-miR-576-3p, hsa-miR-576-5p, hsa-miR-577, hsa-miR-578, hsa-miR-5787, hsa-miR-579-3p, hsa-miR-580-3p, hsa-miR-581, hsa-miR-582-3p, hsa-miR-582-5p, hsa-miR-583, hsa-miR-584-3p, hsa-miR-585-3p, hsa-miR-585-5p, hsa-miR-586, hsa-miR-587, hsa-miR-588, hsa-miR-589-3p, hsa-miR-589-5p, hsa-miR-590-3p, hsa-miR-590-5p, hsa-miR-591, hsa-miR-592, hsa-miR-593-3p, hsa-miR-593-5p,
hsa-miR-595, hsa-miR-596, hsa-miR-597-3p, hsa-miR-597-5p, hsa-miR-598-3p, hsa-miR-599, hsa-miR-600, hsa-miR-601, hsa-miR-603, hsa-miR-604, hsa-miR-605-3p, hsa-miR-605-5p, hsa-miR-606, hsa-miR-6069, hsa-miR-607, hsa-miR-6072, hsa-miR-6073, hsa-miR-6074, hsa-miR-6075, hsa-miR-6076, hsa-miR-6077, hsa-miR-6079, hsa-miR-608, hsa-miR-6081, hsa-miR-6083,
hsa-miR-6084, hsa-miR-6085, hsa-miR-6086, hsa-miR-6088, hsa-miR-6089, hsa-miR-609, hsa-miR-6090, hsa-miR-610, hsa-miR-612, hsa-miR-6124, hsa-miR-6125, hsa-miR-6126, hsa-miR-6127, hsa-miR-6128, hsa-miR-6129, hsa-miR-613, hsa-miR-6130, hsa-miR-6131, hsa-miR-6132, hsa-miR-6133, hsa-miR-6134, hsa-miR-615-3p, hsa-miR-616-3p, hsa-miR-616-5p, hsa-miR-6165,
hsa-miR-619-5p, hsa-miR-620, hsa-miR-622, hsa-miR-623, hsa-miR-624-5p, hsa-miR-625-3p, hsa-miR-625-5p, hsa-miR-626, hsa-miR-627-3p, hsa-miR-627-5p, hsa-miR-628-5p, hsa-miR-629-3p, hsa-miR-631, hsa-miR-633, hsa-miR-634, hsa-miR-635, hsa-miR-636, hsa-miR-637, hsa-miR-638, hsa-miR-639, hsa-miR-640, hsa-miR-641, hsa-miR-642a-3p, hsa-miR-642a-5p, hsa-miR-642b-3p,
hsa-miR-642b-5p, hsa-miR-643, hsa-miR-644a, hsa-miR-645, hsa-miR-646, hsa-miR-647, hsa-miR-648, hsa-miR-649, hsa-miR-6499-3p, hsa-miR-6499-5p, hsa-miR-650, hsa-miR-6500-3p, hsa-miR-6500-5p, hsa-miR-6501-3p, hsa-miR-6501-5p, hsa-miR-6502-3p, hsa-miR-6502-5p, hsa-miR-6503-5p, hsa-miR-6504-3p, hsa-miR-6504-5p, hsa-miR-6505-3p, hsa-miR-6506-5p, hsa-miR-6507-3p, hsa-miR-6507-5p, hsa-miR-6508-3p,
hsa-miR-6508-5p, hsa-miR-6509-3p, hsa-miR-651-3p, hsa-miR-651-5p, hsa-miR-6510-5p, hsa-miR-6511a-3p, hsa-miR-6511a-5p, hsa-miR-6511b-3p, hsa-miR-6511b-5p, hsa-miR-6512-3p, hsa-miR-6513-3p, hsa-miR-6513-5p, hsa-miR-6514-3p, hsa-miR-6514-5p, hsa-miR-6515-3p, hsa-miR-6515-5p, hsa-miR-6516-3p, hsa-miR-6516-5p, hsa-miR-652-3p, hsa-miR-652-5p, hsa-miR-653-5p, hsa-miR-654-3p, hsa-miR-654-5p, hsa-miR-655-3p, hsa-miR-655-5p,
hsa-miR-656-3p, hsa-miR-656-5p, hsa-miR-657, hsa-miR-658, hsa-miR-659-3p, hsa-miR-660-3p, hsa-miR-660-5p, hsa-miR-661, hsa-miR-663a, hsa-miR-663b, hsa-miR-664a-3p, hsa-miR-664b-3p, hsa-miR-664b-5p, hsa-miR-665, hsa-miR-668-3p, hsa-miR-670-3p, hsa-miR-670-5p, hsa-miR-671-3p, hsa-miR-671-5p, hsa-miR-6715a-3p, hsa-miR-6715b-3p, hsa-miR-6715b-5p, hsa-miR-6716-5p, hsa-miR-6717-5p, hsa-miR-6718-5p,
hsa-miR-6720-3p, hsa-miR-6720-5p, hsa-miR-6721-5p, hsa-miR-6722-3p, hsa-miR-6722-5p, hsa-miR-6724-5p, hsa-miR-6726-5p, hsa-miR-6727-3p, hsa-miR-6728-3p, hsa-miR-6728-5p, hsa-miR-6729-3p, hsa-miR-6729-5p, hsa-miR-6730-3p, hsa-miR-6730-5p, hsa-miR-6731-3p, hsa-miR-6731-5p, hsa-miR-6732-3p, hsa-miR-6732-5p, hsa-miR-6733-3p, hsa-miR-6733-5p, hsa-miR-6734-3p, hsa-miR-6734-5p, hsa-miR-6735-3p, hsa-miR-6735-5p, hsa-miR-6736-3p,
hsa-miR-6736-5p, hsa-miR-6737-3p, hsa-miR-6737-5p, hsa-miR-6738-3p, hsa-miR-6738-5p, hsa-miR-6739-3p, hsa-miR-6739-5p, hsa-miR-6740-5p, hsa-miR-6741-3p, hsa-miR-6741-5p, hsa-miR-6742-3p, hsa-miR-6742-5p, hsa-miR-6743-5p, hsa-miR-6744-3p, hsa-miR-6744-5p, hsa-miR-6745, hsa-miR-6746-5p, hsa-miR-6747-3p, hsa-miR-6747-5p, hsa-miR-6748-5p, hsa-miR-6749-3p, hsa-miR-675-5p, hsa-miR-6750-3p, hsa-miR-6750-5p, hsa-miR-6751-3p,
hsa-miR-6751-5p, hsa-miR-6752-3p, hsa-miR-6752-5p, hsa-miR-6753-3p, hsa-miR-6753-5p, hsa-miR-6754-3p, hsa-miR-6754-5p, hsa-miR-6755-3p, hsa-miR-6755-5p, hsa-miR-6756-3p, hsa-miR-6756-5p, hsa-miR-6757-3p, hsa-miR-6757-5p, hsa-miR-6758-3p, hsa-miR-6758-5p, hsa-miR-6759-3p, hsa-miR-676-3p, hsa-miR-676-5p, hsa-miR-6760-5p, hsa-miR-6761-3p, hsa-miR-6761-5p, hsa-miR-6762-3p, hsa-miR-6762-5p, hsa-miR-6763-5p, hsa-miR-6764-3p,
hsa-miR-6764-5p, hsa-miR-6765-3p, hsa-miR-6765-5p, hsa-miR-6766-3p, hsa-miR-6766-5p, hsa-miR-6767-3p, hsa-miR-6768-3p, hsa-miR-6768-5p, hsa-miR-6769a-3p, hsa-miR-6769a-5p, hsa-miR-6769b-3p, hsa-miR-6769b-5p, hsa-miR-6770-3p, hsa-miR-6770-5p, hsa-miR-6771-3p, hsa-miR-6771-5p, hsa-miR-6772-3p, hsa-miR-6772-5p, hsa-miR-6773-3p, hsa-miR-6773-5p, hsa-miR-6774-5p, hsa-miR-6775-3p, hsa-miR-6775-5p, hsa-miR-6776-3p, hsa-miR-6776-5p,
hsa-miR-6777-3p, hsa-miR-6777-5p, hsa-miR-6778-3p, hsa-miR-6778-5p, hsa-miR-6779-3p, hsa-miR-6779-5p, hsa-miR-6780a-3p, hsa-miR-6780a-5p, hsa-miR-6780b-3p, hsa-miR-6780b-5p, hsa-miR-6781-3p, hsa-miR-6782-3p, hsa-miR-6782-5p, hsa-miR-6783-3p, hsa-miR-6783-5p, hsa-miR-6784-3p, hsa-miR-6785-5p, hsa-miR-6786-3p, hsa-miR-6786-5p, hsa-miR-6787-3p, hsa-miR-6787-5p, hsa-miR-6788-5p, hsa-miR-6789-3p, hsa-miR-6789-5p, hsa-miR-6790-3p,
hsa-miR-6790-5p, hsa-miR-6791-3p, hsa-miR-6791-5p, hsa-miR-6792-3p, hsa-miR-6792-5p, hsa-miR-6793-3p, hsa-miR-6794-3p, hsa-miR-6794-5p, hsa-miR-6795-5p, hsa-miR-6796-3p, hsa-miR-6796-5p, hsa-miR-6797-3p, hsa-miR-6797-5p, hsa-miR-6798-3p, hsa-miR-6798-5p, hsa-miR-6799-3p, hsa-miR-6799-5p, hsa-miR-6800-3p, hsa-miR-6800-5p, hsa-miR-6801-3p, hsa-miR-6801-5p, hsa-miR-6802-3p, hsa-miR-6802-5p, hsa-miR-6803-3p, hsa-miR-6803-5p,
hsa-miR-6804-3p, hsa-miR-6804-5p, hsa-miR-6805-3p, hsa-miR-6805-5p, hsa-miR-6806-5p, hsa-miR-6807-3p, hsa-miR-6807-5p, hsa-miR-6808-3p, hsa-miR-6808-5p, hsa-miR-6809-3p, hsa-miR-6809-5p, hsa-miR-6810-3p, hsa-miR-6810-5p, hsa-miR-6811-3p, hsa-miR-6811-5p, hsa-miR-6812-3p, hsa-miR-6812-5p, hsa-miR-6813-3p, hsa-miR-6813-5p, hsa-miR-6814-5p, hsa-miR-6815-5p, hsa-miR-6816-3p, hsa-miR-6816-5p, hsa-miR-6817-3p, hsa-miR-6818-3p,
hsa-miR-6818-5p, hsa-miR-6819-3p, hsa-miR-6819-5p, hsa-miR-6820-5p, hsa-miR-6821-3p, hsa-miR-6821-5p, hsa-miR-6822-3p, hsa-miR-6822-5p, hsa-miR-6823-5p, hsa-miR-6824-3p, hsa-miR-6824-5p, hsa-miR-6825-5p, hsa-miR-6827-3p, hsa-miR-6827-5p, hsa-miR-6828-5p, hsa-miR-6829-3p, hsa-miR-6829-5p, hsa-miR-6830-3p, hsa-miR-6830-5p, hsa-miR-6831-3p, hsa-miR-6831-5p, hsa-miR-6832-3p, hsa-miR-6832-5p, hsa-miR-6833-3p, hsa-miR-6833-5p,
hsa-miR-6834-3p, hsa-miR-6834-5p, hsa-miR-6835-3p, hsa-miR-6835-5p, hsa-miR-6836-3p, hsa-miR-6836-5p, hsa-miR-6837-3p, hsa-miR-6837-5p, hsa-miR-6838-3p, hsa-miR-6838-5p, hsa-miR-6839-3p, hsa-miR-6839-5p, hsa-miR-6840-3p, hsa-miR-6841-3p, hsa-miR-6841-5p, hsa-miR-6842-3p, hsa-miR-6842-5p, hsa-miR-6843-3p, hsa-miR-6844, hsa-miR-6845-3p, hsa-miR-6845-5p, hsa-miR-6846-3p, hsa-miR-6846-5p, hsa-miR-6847-3p, hsa-miR-6847-5p,
hsa-miR-6848-3p, hsa-miR-6848-5p, hsa-miR-6849-3p, hsa-miR-6850-3p, hsa-miR-6851-3p, hsa-miR-6851-5p, hsa-miR-6852-3p, hsa-miR-6852-5p, hsa-miR-6853-3p, hsa-miR-6854-5p, hsa-miR-6855-3p, hsa-miR-6855-5p, hsa-miR-6856-3p, hsa-miR-6856-5p, hsa-miR-6857-3p, hsa-miR-6857-5p, hsa-miR-6858-3p, hsa-miR-6858-5p, hsa-miR-6859-3p, hsa-miR-6859-5p, hsa-miR-6860, hsa-miR-6862-3p, hsa-miR-6862-5p, hsa-miR-6864-3p, hsa-miR-6865-3p,
hsa-miR-6865-5p, hsa-miR-6866-3p, hsa-miR-6866-5p, hsa-miR-6867-3p, hsa-miR-6867-5p, hsa-miR-6868-3p, hsa-miR-6868-5p, hsa-miR-6869-3p, hsa-miR-6869-5p, hsa-miR-6870-3p, hsa-miR-6870-5p, hsa-miR-6871-3p, hsa-miR-6871-5p, hsa-miR-6872-3p, hsa-miR-6873-3p, hsa-miR-6873-5p, hsa-miR-6875-3p, hsa-miR-6875-5p, hsa-miR-6876-3p, hsa-miR-6876-5p, hsa-miR-6877-3p, hsa-miR-6878-3p, hsa-miR-6878-5p, hsa-miR-6879-3p, hsa-miR-6879-5p,
hsa-miR-6880-5p, hsa-miR-6881-3p, hsa-miR-6881-5p, hsa-miR-6882-3p, hsa-miR-6882-5p, hsa-miR-6883-3p, hsa-miR-6883-5p, hsa-miR-6884-3p, hsa-miR-6884-5p, hsa-miR-6885-3p, hsa-miR-6885-5p, hsa-miR-6886-3p, hsa-miR-6887-3p, hsa-miR-6887-5p, hsa-miR-6888-3p, hsa-miR-6888-5p, hsa-miR-6889-3p, hsa-miR-6889-5p, hsa-miR-6890-3p, hsa-miR-6890-5p, hsa-miR-6891-3p, hsa-miR-6891-5p, hsa-miR-6892-3p, hsa-miR-6893-3p, hsa-miR-6893-5p,
hsa-miR-6894-5p, hsa-miR-6895-3p, hsa-miR-6895-5p, hsa-miR-7-1-3p, hsa-miR-7-2-3p, hsa-miR-7-5p, hsa-miR-708-3p, hsa-miR-708-5p, hsa-miR-7106-3p, hsa-miR-7106-5p, hsa-miR-7107-3p, hsa-miR-7107-5p, hsa-miR-7108-5p, hsa-miR-7109-3p, hsa-miR-7109-5p, hsa-miR-711, hsa-miR-7110-3p, hsa-miR-7110-5p, hsa-miR-7111-3p, hsa-miR-7111-5p, hsa-miR-7112-3p, hsa-miR-7112-5p, hsa-miR-7113-3p, hsa-miR-7113-5p, hsa-miR-7114-3p,
hsa-miR-7114-5p, hsa-miR-7150, hsa-miR-7151-3p, hsa-miR-7151-5p, hsa-miR-7152-5p, hsa-miR-7153-3p, hsa-miR-7153-5p, hsa-miR-7154-3p, hsa-miR-7154-5p, hsa-miR-7155-3p, hsa-miR-7155-5p, hsa-miR-7156-3p, hsa-miR-7156-5p, hsa-miR-7157-3p, hsa-miR-7157-5p, hsa-miR-7158-3p, hsa-miR-7158-5p, hsa-miR-7159-3p, hsa-miR-7159-5p, hsa-miR-7160-3p, hsa-miR-7160-5p, hsa-miR-7161-3p, hsa-miR-7161-5p, hsa-miR-7162-3p, hsa-miR-7162-5p,
hsa-miR-718, hsa-miR-744-3p, hsa-miR-744-5p, hsa-miR-7515, hsa-miR-758-3p, hsa-miR-759, hsa-miR-760, hsa-miR-761, hsa-miR-762, hsa-miR-764, hsa-miR-765, hsa-miR-766-3p, hsa-miR-766-5p, hsa-miR-767-3p, hsa-miR-767-5p, hsa-miR-769-3p, hsa-miR-769-5p, hsa-miR-770-5p, hsa-miR-7703, hsa-miR-7704, hsa-miR-7843-3p, hsa-miR-7843-5p, hsa-miR-7844-5p, hsa-miR-7845-5p, hsa-miR-7846-3p,
hsa-miR-7847-3p, hsa-miR-7850-5p, hsa-miR-7851-3p, hsa-miR-7852-3p, hsa-miR-7853-5p, hsa-miR-7854-3p, hsa-miR-7855-5p, hsa-miR-7856-5p, hsa-miR-7973, hsa-miR-7974, hsa-miR-7975, hsa-miR-7976, hsa-miR-7977, hsa-miR-8052, hsa-miR-8054, hsa-miR-8055, hsa-miR-8057, hsa-miR-8058, hsa-miR-8059, hsa-miR-8060, hsa-miR-8062, hsa-miR-8063, hsa-miR-8064, hsa-miR-8065, hsa-miR-8066,
hsa-miR-8067, hsa-miR-8068, hsa-miR-8069, hsa-miR-8070, hsa-miR-8071, hsa-miR-8072, hsa-miR-8077, hsa-miR-8078, hsa-miR-8079, hsa-miR-8081, hsa-miR-8082, hsa-miR-8083, hsa-miR-8084, hsa-miR-8085, hsa-miR-8087, hsa-miR-8089, hsa-miR-8485, hsa-miR-873-3p, hsa-miR-873-5p, hsa-miR-874-3p, hsa-miR-874-5p, hsa-miR-875-3p, hsa-miR-875-5p, hsa-miR-876-3p, hsa-miR-876-5p,
hsa-miR-877-3p, hsa-miR-877-5p, hsa-miR-885-3p, hsa-miR-887-5p, hsa-miR-888-3p, hsa-miR-888-5p, hsa-miR-890, hsa-miR-891a-3p, hsa-miR-891a-5p, hsa-miR-891b, hsa-miR-892b, hsa-miR-892c-3p, hsa-miR-892c-5p, hsa-miR-9-3p, hsa-miR-9-5p, hsa-miR-920, hsa-miR-921, hsa-miR-922, hsa-miR-924, hsa-miR-92a-1-5p, hsa-miR-92a-2-5p, hsa-miR-92a-3p, hsa-miR-92b-3p, hsa-miR-92b-5p, hsa-miR-93-3p,
hsa-miR-93-5p, hsa-miR-934, hsa-miR-935, hsa-miR-936, hsa-miR-937-5p, hsa-miR-938, hsa-miR-939-3p, hsa-miR-939-5p, hsa-miR-940, hsa-miR-941, hsa-miR-942-3p, hsa-miR-942-5p, hsa-miR-943, hsa-miR-944, hsa-miR-95-5p, hsa-miR-9500, hsa-miR-96-3p, hsa-miR-96-5p, hsa-miR-98-3p, hsa-miR-98-5p, hsa-miR-99a-3p, hsa-miR-99a-5p, hsa-miR-99b-3p

microRNA set: Golgi membrane (GO:0000139)
